Transcription factor: IRX5 (iroquois homeobox 5)
Species: Homo sapiens
Database: ChEA3 tissue library, other lower GI
Content: genes co-expressed with the factor in samples of this tissue

Co-expressed genes (300):
SH2D4A, PHYHIPL, TCN1, CLEC4E, ADGRF1, DDX52, IRX3, RNF39, CXCL14, PLAAT3, SRD5A3, EDN1, C2CD4B, PROSER2, HNF1B, RAB40B, C6orf141, BACE2, NCMAP, BCL2L10, GADD45A, PCDH17, TMEM92, ANKRD55, INHBB,
SLPI, RETREG1, DHRS3, AIMP1, TSPAN15, CLDN10, SFN, GLT1D1, PANX2, GAST, CYS1, MTF1, ATG9B, GPAA1P2, TTC9, KRT7, PTPRR, EN2, INSC, RAD54L2, LRRC8E, SLC60A1, C12orf75, SCCPDH, C4BPA,
CASZ1, B4GALNT3, TSPAN1, ANKRD22, RAB11A, KCNK1, AMIGO2, PAX8, KRCC1, SNX29, CDA, ZCCHC2, TMEM140, DEPP1, MT1M, ARG2, TMPRSS13, AGPAT5, TUBA4A, SLC30A2, DUSP23, TMPRSS4, AOX3P, LIMS3, LETM2,
SYTL3, PNPT1, KLF6, LRRD1, EFNA1, PLCB4, DEGS1, MT2A, GRB7, PPP1R3G, GPRC5C, FABP3, LBP, C19orf33, AL121578.7, MGST1, RP11-763B22.7, PLAAT4, NUPR1, TRIM27, FOXP1, SLC15A4, FAM177A1, EXPH5, RHPN2,
FHDC1, KRT8P18, SLC16A3, RP11-1223D19.1, GRAMD1C, DNAJC25, MFHAS1, WNT7B, HSBP1L1, CASTOR1, TARM1, ACKR1, MUC20, GPAA1P1, AC004019.10, S100P, PRRG4, LIMS4, DNER, CLDN4, FXYD2, KRT24, COMP, FXYD3, ICA1,
TEX101, MT1G, AVIL, RPSAP47, KIF12, G0S2, RORC, MFAP5, FAM149A, LACTB2, ARHGEF38, CYB5B, SDC4, HNMT, KCNA7, B3GALT4, ABCC3, PHAF1, HABP2, MBD3L1, PRSS22, APOL1, MAP7, PRRG3, CHKB-CPT1B,
MAGIX, JPT2, PLA2G2C, FOXB1, C2CD4A, CLCF1, PAEP, MINDY2, PDZK1IP1, TOB1, S100A1, C11orf52, ZBTB43, AC108938.5, CATSPERB, GPX1, HOXB6, OTUB2, IER3, HAP1, FICD, ARID5B, HTR1D, ID4, AC098824.6,
TNFSF10, ZNF683, ANKRD18B, NOSTRIN, GBP1P1, C1GALT1P2, C17orf75, THBD, IDO1, LYPD3, PPP1R27, DIPK1B, ANKRD20A1, RPSAP51, ERC2, PER2, NMRK1, CAPN8, TTC39A, SLC6A12, GOLGA2P9, PCED1B, PRB1, CD55, VN2R17P,
RGS6, NPIPA2, CTBP2P8, RP11-498D10.8, MT1F, RP13-346H10.2, CCT8L1P, RP11-12A20.10, GABPB2, MYL12BP2, DEPTOR, GAPDHP64, RP11-613M5.2, FILIP1, ODAD2P1, SNRPD2P1, RP11-582E3.4, KCNJ14, SH2D3A, EID2B, KLK11, NOS3, HAL, CACNG2, ZNF302,
SEC62, RP11-886H22.1, BNIP3, UCP2, RP11-525G12.1, ZNF101, RP11-613E4.4, GRAMD2B, GAD1, GPX3, ORMDL2, POLR3GP1, CLIP1, BSPRY, AC005363.9, MT1E, ISG20, RP11-435F17.3, PERM1, C18orf63, GBP2, AC073065.3, TRNP1, HNRNPA1P38, ABCA7,
ARFGAP3, CD200, CTBP2P5, RP11-503N18.5, LA16C-431H6.6, LEO1, CD28, DEFB1, COX20, MT1H, RPS12P2, AC009362.2, DYNLT3, JPT1, OR1B1, FAM167B, AP000662.9, RP4-800M22.4, WHAMM, MIGA1, ZNF461, POM121L14P, CHCHD2P9, SHTN1, MT1L,
RP11-632K20.6, CTBP2P7, LEFTY1, RP11-8L18.3, TMEM150C, HRH1, RBBP8, DDTL, PSTK, NECTIN4, ARRDC5, SERPINB11, RP4-814D15.2, MAFF, RP11-963H1.1, OR7E161P, VPS41, AC009967.3, SRP19, CLDN3, MARVELD2, SLC26A8, MACO1, RAD51L3-RFFL, LRRC52
